Organism: Arabidopsis thaliana
Source: Gene Ontology annotations
Aspect: biological process
Evidence codes: IBA biological aspect of ancestor; IEA electronic annotation; IMP mutant phenotype

Genes annotated directly (8):
- CCB1: acts upstream of or within, IMP PMID:18593701 | involved in, IBA
- CCB3: acts upstream of or within, IMP PMID:18593701
- CCB4: acts upstream of or within, IMP PMID:18593701 | involved in, IBA
- CcdA: involved in, IMP PMID:15159384; IBA
- DAC (uncharacterized protein): acts upstream of or within, IMP PMID:23043079
- HCF153 (high chlorophyll fluorescence 153): acts upstream of or within, IMP PMID:16367957
- HCF164 (Thioredoxin superfamily protein): acts upstream of or within, IMP PMID:11701887 | involved in, IBA
- HCF208 (chaperone (DUF2930)): acts upstream of or within, IMP PMID:18593701 | involved in, IEA; IBA

GO term: cytochrome b6f complex assembly
Formation of cytochrome b6f complex, a complex that transfers electrons from reduced plastoquinone to oxidized plastocyanin and translocates protons from the stroma to the lumen, by the aggregation, arrangement and bonding together of its constituents.
Identifier: GO:0010190
Synonyms: cytochrome b6f complex biogenesis
Parent terms: is a cytochrome complex assembly
